Organism: Homo sapiens
Source: Probes & Drugs

Targets (4):
- PIK3CA (phosphatidylinositol-4,5-bisphosphate 3-kinase catalytic subunit alpha): biochemical pActivity 6.58; cellular pActivity 5.46
- PIK3CB (phosphatidylinositol-4,5-bisphosphate 3-kinase catalytic subunit beta): biochemical pActivity 5.78; cellular pActivity 5.18
- PIK3CG (phosphatidylinositol-4,5-bisphosphate 3-kinase catalytic subunit gamma): biochemical pActivity 5.33
- PIK3CD (phosphatidylinositol-4,5-bisphosphate 3-kinase catalytic subunit delta): biochemical pActivity 8.05; cellular pActivity 7.14

Compound: TC KHNS 11
